integrin alpha6-beta4 complex
Homo sapiens, Gene Ontology annotations

An integrin complex that comprises one alpha6 subunit and one beta4 subunit.

Identifier: GO:0034676
Synonyms: alpha6-beta4 integrin complex
Parent terms: is a integrin complex
Aspect: cellular component
Evidence codes: IBA biological aspect of ancestor

Genes annotated directly (1):
- ITGA6 (integrin subunit alpha 6): part of, IBA
